# PMC6627600 F1

Organism: Homo sapiens
Source: Enrichr library PFOCR Pathways 2023
Set type: genes read from a pathway figure of a published paper
Resource: https://pfocr.wikipathways.org/

Genes (9):
EGF, PTEN, EGFR, TGFA, MYC, GRB2, MTOR, HDAC1, HDAC6

Study: PMC6627600
